Organism: Mus musculus (genes given as human orthologs)
Source: Harmonizome dataset MPO Gene-Phenotype Associations
Set type: phenotype
Association: gene-phenotype associations from phenotyping studies of knockout mice
Measurement: association by various assays depending on phenotype

Genes (7):
- GNL3 (G protein nucleolar 3)
- CDH1 (cadherin 1)
- EVX1 (even-skipped homeobox 1)
- EOMES (eomesodermin)
- TEAD4 (TEA domain transcription factor 4)
- RYBP (RING1 and YY1 binding protein)
- GMNN (geminin DNA replication inhibitor)

Gene list: absent trophectoderm
absence of the outermost layer of cells in the blastodermic vesicle, which will develop into the trophoblast layer and then contact the endometrium and take part in establishing the embryo's means of nutrition (Mammalian Phenotype Ontology, MP_0012102)
Link: http://www.informatics.jax.org/searches/Phat.cgi?id=MP:0012102
